positive regulation of gluconeogenesis
Schizosaccharomyces pombe, Gene Ontology annotations

Any process that activates or increases the frequency, rate or extent of gluconeogenesis.

Identifier: GO:0045722
Synonyms: up regulation of gluconeogenesis; up-regulation of gluconeogenesis; upregulation of gluconeogenesis
Parent terms: is a regulation of gluconeogenesis; is a positive regulation of biosynthetic process; is a positive regulation of glucose metabolic process
Regulates: positively regulates gluconeogenesis
Aspect: biological process
Evidence codes: IBA biological aspect of ancestor; IC inferred by curator

Genes annotated directly (2):
- cbs2 (protein kinase activator): involved in, IBA
- fpb26 (fructose-2,6-bisphosphate 2-phosphatase): involved in, IC
